Organism: Arabidopsis thaliana
Source: Gene Ontology annotations
Aspect: biological process
Evidence codes: IEP expression pattern

Genes annotated directly (2):
- PP2-A5 (phloem protein 2 A5): acts upstream of or within, IEP PMID:30765478
- SOT16 (sulfotransferase 16): acts upstream of or within, IEP PMID:15358770

Further genes annotated to more specific terms (2):
- CPR5 (CPR5 protein)
- MPK4 (MAP kinase 4)

GO term: response to jasmonic acid stimulus involved in jasmonic acid and ethylene-dependent systemic resistance
Any process that results in a change in state or activity of a cell or an organism (in terms of movement, secretion, enzyme production, gene expression, etc.) as a result of a jasmonic acid stimulus received in the context of the jasmonic acid- and ethylene (ethene)-dependent process that confers broad spectrum systemic resistance to disease in response to wounding or a pathogen.
Identifier: GO:0032260
Parent terms: is a response to jasmonic acid; part of jasmonic acid and ethylene-dependent systemic resistance
Child terms with annotated genes: jasmonic acid and ethylene-dependent systemic resistance, jasmonic acid mediated signaling pathway (2)
